Cell type: Schwann Cell, Skin
Species: Mus musculus
Database: CellMarker 2.0
Cell Ontology: CL:0002573
Papers: Lef19 expression in fibroblasts maintains developmental potential in adult skin to regenerate wounds. eLife 2020 (PMID 32990218)
Tissue: Skin
Condition: normal

Marker genes (2):
- Mpz (myelin protein zero): experiment (PMID 32990218)
- Plp1 (proteolipid protein (myelin) 1): experiment (PMID 32990218)
